response to carbon monoxide
Candida albicans SC5314, Gene Ontology annotations

Any process that results in a change in state or activity of a cell or an organism (in terms of movement, secretion, enzyme production, gene expression, etc.) as a result of a carbon monoxide (CO) stimulus.

Identifier: GO:0034465
Parent terms: is a response to oxygen-containing compound
Aspect: biological process
Evidence codes: IMP mutant phenotype

Genes annotated directly (1):
- HMX1 (Hmx1p): acts upstream of or within, IMP PMID:20800092
